Organism: Mus musculus
Source: miEAA, NPInter mature

microRNAs (13):
mmu-miR-182-5p mmu-miR-466e-3p mmu-miR-466c-3p mmu-miR-320-3p mmu-miR-466a-3p mmu-miR-654-3p mmu-miR-18b-5p mmu-miR-298-5p mmu-miR-1894-3p mmu-miR-1187 mmu-miR-466b-3p mmu-miR-31-3p mmu-miR-452-3p

microRNA set: Rnf144b
